Organism: Homo sapiens
Source: Harmonizome dataset COSMIC Cell Line Gene Mutation Profiles
Set type: cell line
Association: gene-cell line associations by mutation of gene in cell line
Measurement: gene mutation by data aggregation

Genes (402):
AARS1, ABCA12, ABCA13, ABCC9, ACAP2, ACO1, ACOT11, ACSS1, ADAMTS16, ADAMTS6, ADAMTSL3, ADGRB3, ADGRV1, ADH1B, ADRA2C, AHCTF1, ALK, ALOX15B, AMD1, AMPH, ANAPC2, ANKLE2, ANKRD20A20P, ANO5, AP4B1,
APOB, APOF, ARAP3, ARHGAP35, ARPC5, ATP10B, ATP11B, ATP8B1, ATRNL1, BANP, BCL11A, BEND3, BLTP2, BMPR2, BOC, BPNT1, BRAF, BSN, C1QTNF2, C3, C8A, CARD11, CARHSP1, CASP14, CASP8AP2,
CASTOR3P, CASZ1, CC2D1A, CCRL2, CDC7, CDH16, CDH23, CDK13, CEACAM16, CES3, CFAP46, CHAMP1, CHD7, CHPF2, CIBAR2, CLCN1, CLEC3A, CLRN1, COL5A1, COL6A3, COPG2, CPE, CPSF3, CRISPLD1, CTNNB1,
CWC27, CYP2U1, DAXX, DCAF8L1, DCX, DDX60L, DLC1, DMXL2, DNAH5, DOCK1, DPP6, DUOX2, EDC4, EDEM2, EDNRB, EEF1AKMT1, EFCAB6, EIF2B1, ENPEP, ENPP7, ENTPD4, EPPK1, EPS15, EXD3, EYA1,
EYS, FAM124A, FAM174B, FAM43A, FBN2, FCGR3A, FEM1B, FER, FHIP1A, FHIP1B, FLI1, FLT4, FMO4, FOXL1, FOXP2, GABRA5, GABRR3, GAP43, GBA2, GJA1, GNAQ, GOLGA6L2, GOLGA8N, GORAB, GRID2IP,
GRIK3, GRINA, GYS1, H1-2, H6PD, HARBI1, HECTD2, HECW1, HERC2, HK3, HLA-C, HMCN1, HNRNPA3, HS6ST1, HSH2D, HSPE1, HTT, IDH2, IFT172, IGSF3, IL1R1, IL23R, IMPACT, INTS1, IPO8,
IRAK2, IRF6, ITGAL, ITIH4, ITPKA, JAKMIP2, KARS1, KAT6B, KBTBD7, KCND3, KCNK2, KIAA1671, KIAA1958, KIF19, KIF1A, KIF6, KIFC1, KRAS, KRTAP5-2, KSR2, LAMB4, LARP1, LATS2, LILRB3, LRP11,
LRSAM1, LTF, MAP3K4, MAP4K3, MAP9, MAPK3, MAST4, MBP, MEP1B, MEPE, MET, METTL17, MGA, MICALL2, MLX, MMP20, MMRN1, MRAP, MRTO4, MSH4, MST1, MTG2, MTUS1, MUC16, MUC2,
MUSTN1, MUTYH, MYH2, MYH6, MYO9A, MYT1, NALCN, NDUFV3, NEB, NEK10, NEK5, NIPSNAP3A, NLRP2, NLRP5, NLRP7, NOP14, NOP58, NOTCH4, NOX3, NOX5, NR2E3, NRN1, NRXN3, NTF4, NUP133,
NWD2, NXPH1, OBSCN, OBSL1, OR10G8, OR2Z1, OR4D5, OR4K17, OR4M2, OR6C65, OR7G2, OR8H2, OR8H3, OR9A2, PAPPA, PAPPA2, PAX6, PCDH10, PCDH17, PCDHG@, PCDHGA10, PCDHGA2, PCSK9, PDE4B, PDZD2,
PER1, PER3, PGK2, PHEX, PHLPP2, PKD1, PKP2, PLCB2, PLCD1, PLEKHH1, PLG, PLXND1, POLR2A, POLRMT, POTED, POTEG, POU6F2, PPARGC1B, PPM1G, PPP1R16B, PPRC1, PRADC1, PRDM9, PREX2, PRKG2,
PRSS57, PRTFDC1, PSMD4, PTPMT1, PTPRK, RAD54L, RAF1, RALGDS, RANBP2, RASA2, RASSF6, RBM25, RBMS2, RERE, RHPN2, RIC8A, RIF1, RIOX2, ROBO1, ROCK1, ROR1, RPS6KA6, RYR2, SCN8A, SDK1,
SEC31A, SENP5, SEPTIN14, SEPTIN2, SERPINA4, SERPINB5, SFMBT1, SFRP4, SH3PXD2A, SHCBP1L, SHH, SIK3, SIRT3, SKIC8, SLC2A1, SLC4A4, SLC66A2, SLC6A13, SLC7A9, SLCO3A1, SLIT2, SLITRK2, SMARCA4, SMC5, SNRPG,
SNTG1, SP100, SPATA31D1, SPATA31D4, SPDYE1, SRRM2, STK31, SUPT16H, SUSD5, SYNGAP1, TACC2, TBC1D23, TBC1D29P, TBPL2, TET3, TGFBR1, THAP3, TKFC, TLN1, TMPRSS13, TNFSF10, TOM1L1, TPCN1, TPR, TPSB2,
TPTE, TRAPPC4, TRIM32, TRMT44, TROAP, TRPV3, TSHZ3, TTN, UBASH3A, UBE2O, UBE3B, UFC1, UHRF1, UNC13C, USH1C, USH2A, USP1, USP35, USP42, UTRN, VANGL2, VWA2, WDFY2, WDR35, WSCD2,
YIPF2, YLPM1, ZC3H12A, ZC3HAV1L, ZCCHC14, ZKSCAN4, ZMYND8, ZNF253, ZNF257, ZNF322P1, ZNF385D, ZNF410, ZNF43, ZNF485, ZNF486, ZNF521, ZNF536, ZNF549, ZNF594, ZNF704, ZNF749, ZNF790, ZNF804A, ZNF805, ZNF816,
ZNF845, ZNF91

Set: LS-513
disease: colorectal carcinoma (Cell Line Ontology, CLO_0007407)
